# LINC02345

Organism: Homo sapiens
Source: Enrichr library lncHUB lncRNA Co-Expression
Set type: genes whose expression correlates most with the named gene across public RNA-seq samples
Resource: https://amp.pharm.mssm.edu/lnchub/

Genes (100):
- ADGB (androglobin)
- AKAP14 (A-kinase anchoring protein 14)
- ANKRD66 (ankyrin repeat domain 66)
- APOBEC4 (apolipoprotein B mRNA editing enzyme catalytic polypeptide like 4)
- ARMC3 (armadillo repeat containing 3)
- C11orf16 (chromosome 11 open reading frame 16)
- C11orf97 (chromosome 11 open reading frame 97)
- C1orf87 (chromosome 1 open reading frame 87)
- C6orf118 (chromosome 6 open reading frame 118)
- CAPSL (calcyphosine like)
- CATSPERD (catsper channel auxiliary subunit delta)
- CCDC17 (coiled-coil domain containing 17)
- CCDC33 (coiled-coil domain containing 33)
- CCDC78 (coiled-coil domain containing 78)
- CD164L2 (CD164 molecule like 2)
- CDHR3 (cadherin related family member 3)
- CDHR4 (cadherin related family member 4)
- CFAP100 (cilia and flagella associated protein 100)
- CFAP107 (cilia and flagella associated protein 107)
- CFAP141 (cilia and flagella associated protein 141)
- CFAP144 (cilia and flagella associated protein 144)
- CFAP161 (cilia and flagella associated protein 161)
- CFAP184 (cilia and flagella associated protein 184)
- CFAP206 (cilia and flagella associated protein 206)
- CFAP276 (cilia and flagella associated protein 276)
- CFAP299 (cilia and flagella associated protein 299)
- CFAP43 (cilia and flagella associated protein 43)
- CFAP45 (cilia and flagella associated protein 45)
- CFAP52 (cilia and flagella associated protein 52)
- CFAP53 (cilia and flagella associated protein 53)
- CFAP57 (cilia and flagella associated protein 57)
- CFAP65 (cilia and flagella associated protein 65)
- CFAP77 (cilia and flagella associated protein 77)
- CFAP90 (cilia and flagella associated protein 90)
- CFAP97D2 (CFAP97 domain containing 2)
- CIBAR2 (CBY1 interacting BAR domain containing 2)
- CIMAP3 (ciliary microtubule associated protein 3)
- CIMIP1 (ciliary microtubule inner protein 1)
- CIMIP6 (ciliary microtubule inner protein 6)
- CLXN (calaxin)
- CNGA4 (cyclic nucleotide gated channel subunit alpha 4)
- CROCC2 (ciliary rootlet coiled-coil, rootletin family member 2)
- DCDC2B (doublecortin domain containing 2B)
- DNAAF1 (dynein axonemal assembly factor 1)
- DNAAF3 (dynein axonemal assembly factor 3)
- DNAAF6 (dynein axonemal assembly factor 6)
- DNAH12 (dynein axonemal heavy chain 12)
- DNAH3 (dynein axonemal heavy chain 3)
- DNAH9 (dynein axonemal heavy chain 9)
- DNAI1 (dynein axonemal intermediate chain 1)
- DNAI2 (dynein axonemal intermediate chain 2)
- DRC1 (dynein regulatory complex subunit 1)
- DRC2 (dynein regulatory complex subunit 2)
- DRC3 (dynein regulatory complex subunit 3)
- DRC7 (dynein regulatory complex subunit 7)
- DTHD1 (death domain containing 1)
- DYDC2 (DPY30 domain containing 2)
- DYNLRB2 (dynein light chain roadblock-type 2)
- FAM216B (family with sequence similarity 216 member B)
- FAM81B (family with sequence similarity 81 member B)
- GAS2L2 (growth arrest specific 2 like 2)
- HOATZ (HOATZ cilia and flagella associated protein)
- LDLRAD1 (low density lipoprotein receptor class A domain containing 1)
- LOC102723475 (potassium voltage-gated channel subfamily E regulatory subunit 1B)
- LRRC18 (leucine rich repeat containing 18)
- LRRC23 (leucine rich repeat containing 23)
- LRRC43 (leucine rich repeat containing 43)
- LRRC46 (leucine rich repeat containing 46)
- LRRC71 (leucine rich repeat containing 71)
- LRRC74B (leucine rich repeat containing 74B)
- MAP3K19 (mitogen-activated protein kinase kinase kinase 19)
- MORN5 (MORN repeat containing 5)
- MROH9 (maestro heat like repeat family member 9)
- MS4A8 (membrane spanning 4-domains A8)
- ODAD1 (outer dynein arm docking complex subunit 1)
- ODAD4 (outer dynein arm docking complex subunit 4)
- PIERCE1 (piercer of microtubule wall 1)
- RIBC1 (RIB43A domain with coiled-coils 1)
- ROPN1L (rhophilin associated tail protein 1 like)
- RSPH1 (radial spoke head component 1)
- RSPH4A (radial spoke head component 4A)
- SAXO2 (stabilizer of axonemal microtubules 2)
- SAXO4 (stabilizer of axonemal microtubules 4)
- SNTN (sentan, cilia apical structure protein)
- SPMIP6 (sperm microtubule inner protein 6)
- STOML3 (stomatin like 3)
- TEKT1 (tektin 1)
- TEKT2 (tektin 2)
- TEKT4 (tektin 4)
- TMEM190 (transmembrane protein 190)
- TMEM212 (transmembrane protein 212)
- TOGARAM2 (TOG array regulator of axonemal microtubules 2)
- TPPP3 (tubulin polymerization promoting protein family member 3)
- TTC16 (tetratricopeptide repeat domain 16)
- TUBA4B (tubulin alpha 4b)
- VWA3A (von Willebrand factor A domain containing 3A)
- VWA3B (von Willebrand factor A domain containing 3B)
- WDR38 (WD repeat domain 38)
- ZBBX (zinc finger B-box domain containing)
- ZMYND10 (zinc finger MYND-type containing 10)
